Organism: Homo sapiens
Source: Enrichr library TargetScan microRNA 2017
Set type: predicted targets of a microRNA
Resource: http://www.targetscan.org/

Genes (451):
ABL2, ACTC1, ADAMTS3, ADAT2, ADH5, AFDN, AGPAT5, AK3, AKAP12, AKT3, ALPK3, AP3D1, ARFGEF1, ARHGAP29, ARHGEF17, ARMCX2, ARPP19, ARRB1, ASAP1, ATP2B1, ATP2B3, ATRN, ATXN1, B3GALT6, BACE2,
BAG1, BCAT2, BCL11B, BCL7A, BNC2, BOC, C17orf100, C9orf163, CACNA1E, CALM1, CALN1, CANX, CCDC140, CCDC141, CCDC146, CCDC28B, CCND1, CCNG2, CCNJL, CCPG1, CD247, CD84, CDC14A, CDCA7L, CDK6,
CDON, CDV3, CELF2, CENPBD1P, CENPV, CGNL1, CHST11, CLEC5A, CMIP, CNRIP1, COL4A2, CPOX, CPSF4, CREB5, CTSD, CUX2, CXCR1, CYLD, CYP46A1, DCLK3, DDHD2, DEMA1, DENND5B, DFFB, DGCR2,
DGKD, DICER1, DIDO1, DIS3, DLX2, DNAJC13, DNAJC16, DNAJC24, DNM3, DOT1L, DRC8, DUS2, DUS4L, DUSP8, E2F7, EDARADD, EHMT1, EID1, EIF3B, EMC8, EML4, EMP1, EMP2, EMSY, EN1,
ENAH, ENAM, ENTREP2, EOLA1, EP400, ERLIN2, EVI5, EXOC5, FAM124A, FAM90A1, FBXL7, FBXO21, FBXO40, FJX1, FKBP7, FLRT2, FOSB, FOXI2, FOXK1, FREM2, FSIP1, FUT4, FYCO1, G3BP2, GAB1,
GABRB2, GAGE10, GAGE12B, GAGE12C, GAGE12D, GAGE12E, GAGE12G, GAGE12H, GAGE12I, GAGE12J, GAGE13, GAGE2A, GAGE2B, GAGE2C, GAGE2D, GAGE2E, GAGE4, GAGE5, GAGE6, GAGE7, GALNT4, GATA3, GATAD2B, GCLC, GCNT2,
GDF6, GDNF, GFRA1, GHITM, GLI2, GNAI2, GNAZ, GNG4, GPAM, GPR180, GRAMD2A, GRPEL1, GSK3B, GUF1, GYG2, HAS2, HDAC9, HDGF, HM13, HMG20A, HMGCLL1, HNRNPA0, HNRNPA3, HTR5A, HYCC1,
IFFO2, IFNA10, IGF1R, IL16, IL18R1, IL1RAP, IL2RA, IL2RB, ILF3, IMMP1L, INKA2, IPPK, IQGAP1, IQSEC1, JCAD, KBTBD11, KCND2, KCNN3, KCTD10, KDELR3, KIF4B, KLF12, KLF5, KLHL3, KLRG1,
KMO, KMT5B, LAMC3, LDAF1, LDB1, LDLRAD4, LGI2, LIFR, LINC02693, LMNB2, LRP10, LRRC2, LRRC8A, LRRN1, LYST, MAGOHB, MAML3, MAPK15, MAPK4, MATCAP1, MATR3, MBNL2, MCCC2, MGLL, MICAL3,
MMADHC, MPHOSPH6, MPRIP, MPST, MRAS, MRTFB, MTAP, MTHFD2L, MTURN, MVB12B, MYH9, MYLK2, MYO10, MYO5A, MYOM3, MYRF, MYT1, NAA15, NAA38, NANOS1, NAV2, NDE1, NDST1, NIPAL1, NIPSNAP2,
NPC2, NR4A2, NSD2, NSF, NSG2, NSL1, NTSR1, NUDCD3, NUGGC, NUP153, NUP210, NUP98, NXPH3, OAZ2, ONECUT2, OSBPL9, OSGIN2, OTULIN, PALM2AKAP2, PARN, PAX7, PAX8, PCBD1, PCDH15, PCDHA1,
PDE4A, PDE6A, PDHB, PDLIM3, PDSS2, PDZD2, PHF20, PHF21B, PIRT, PITPNM2, PLA2G12A, PLEKHA1, PLEKHM3, PLVAP, PLXNA4, POC1B-GALNT4, POLR1B, POPDC1, POU2F1, PRKCA, PROSER2, PRR14L, PRTG, PRTN3, PSEN1,
PTPN11, PTPN21, PTPN3, PTPRE, PURG, PUS10, QDPR, QKI, RAB22A, RAB6A, RAB6C, RABGAP1, RAD18, RAI14, RASGRP4, RASL11B, RAX, RBBP4, RBM15B, RCBTB1, REG4, RFT1, RHBDD1, RIMS3, RNF207,
RNF8, RPA1, RPGRIP1L, RPP25, RPP30, RPS6KL1, RUBCN, RUBCNL, RUNDC3B, RUNX1, RUNX1T1, SAP30L, SBF1, SCN3A, SCNN1A, SEL1L, SELENOS, SETD1B, SGPP1, SHANK2, SHOX2, SHROOM4, SIGLEC11, SIK3, SLC12A3,
SLC12A5, SLC12A7, SLC19A3, SLC24A3, SLC35B4, SLC35D1, SLC35D4, SLC38A1, SLC41A2, SLC6A17, SLC6A4, SLC7A11, SLC7A6OS, SMAD2, SMOX, SNX1, SON, SP5, SPATA18, STN1, STT3A, SUFU, SUGP2, SUMF1, TAF8,
TASOR, TBC1D14, TBC1D30, TBX18, TCEA2, TDRKH, TENT4A, TENT4B, TEX19, TFDP2, TGDS, TGOLN2, THAP1, THAP12, THRB, TIMCC, TLK2, TM4SF18, TM4SF4, TM9SF1, TMEM106B, TMEM125, TMEM200B, TMEM208, TMEM231,
TMEM245, TMEM33, TMEM87B, TMPRSS4, TPM3, TRAF3, TRAPPC14, TRIM33, TSC1, TSEN2, TSPAN5, TSPAN6, TTC23, TTC3, TTLL2, UBE4B, UBXN10, UCHL5, UQCC6, USP24, USP4, VEPH1, WASF2, WDR20, WDR35,
WDR83OS, YBX1, YTHDF1, YWHAE, ZBTB35, ZC2HC1A, ZFHX3, ZHX1, ZNF148, ZNF264, ZNF3, ZNF365, ZNF417, ZNF483, ZNF576, ZNF578, ZNF592, ZNF614, ZNF626, ZNF678, ZNF701, ZNF708, ZNF737, ZNF778, ZNF792,
ZNF880

Set: hsa-miR-95
